microRNA set: negative regulation of lymphocyte proliferation
Species: Homo sapiens
Database: miEAA, miRPathDB GO Biological process mature

microRNAs (1):
- hsa-miR-3191-5p
